# 15489895-Table4

Organism: Homo sapiens
Source: Harmonizome dataset GeneSigDB Published Gene Signatures
Set type: PubMedID
Association: gene-PubMedID associations by PubMedID of publication reporting gene signature
Measurement: association by data aggregation

Genes (20):
AXL, CTSE, GCNT1, GPRC5A, HPGD, MCF2, MEOX2, NDC80, NDUFA13, PCNT, PCSK6, PGC, PSCA, S100P, SMAD7, SNX6, TCF21, TCF4, THBS2, TMSB10

Study: PMID:15489895
Link: http://genesigdb.org/genesigdb/signaturedetail.jsp?signatureId=15489895-Table4
